crystallin
Homo sapiens, Harmonizome dataset GeneRIF Biological Term Annotations

Set type: biological term
Association: gene-biological term associations from literature-supported statements describing functions of genes
Measurement: association by literature curation

Genes (14):
BFSP1, CCND1, CRYAA, CRYAB, CRYBA1, CRYBA4, CRYGB, CRYGC, CRYGD, FBXO4, GJA3, HBA1, NR1H4, TUBA4A
